# glucose transporter type 1 deficiency syndrome 2

Organism: Homo sapiens
Source: Alliance of Genome Resources disease annotations
Evidence codes: IAGP association of genotype and phenotype

A dystonia characterized by paroxysmal exercise-induced dyskinesia involving transient abnormal involuntary movements in the exercised limbs that has material basis in heterozygous mutation in the SLC2A1 gene on chromosome 1p34.

Associated genes (1):
- SLC2A1 (solute carrier family 2 member 1): implicated, IAGP

Identifier: DOID:0090045
Synonyms: childhood-onset GLUT1 deficiency syndrome 2; dystonia 18; DYT18; GLUT1 deficiency syndrome 2; GLUT1DS2; PAROXYSMAL EXERCISE-INDUCED DYSKINESIA WITH OR WITHOUT EPILEPSY AND/OR HEMOLYTIC ANEMIA
Parent terms: is a autosomal dominant disease; is a glucose transporter type 1 deficiency syndrome; is a dystonia
